# integrin alphav-beta1 complex

Organism: Canis lupus familiaris
Source: Gene Ontology annotations
Aspect: cellular component
Evidence codes: IBA biological aspect of ancestor; IEA electronic annotation

An integrin complex that comprises one alphav subunit and one beta1 subunit.

Genes annotated directly (1):
- ITGAV (integrin subunit alpha V): part of, IBA; IEA

Identifier: GO:0034682
Synonyms: alphav-beta1 integrin complex
Parent terms: is a integrin complex
